Organism: Homo sapiens
Source: Enrichr library ClinVar 2025
Set type: genes associated with a disease
Resource: https://www.ncbi.nlm.nih.gov/clinvar/

Genes (18):
ADGRV1, AIFM1, CDC14A, CDH23, GJB2, KCNQ1, MARVELD2, MITF, MYO15A, MYO7A, PJVK, PTPRQ, SLC19A2, SLC26A4, TMC1, TMPRSS3, TPRN, USH2A

Gene list: EAR MALFORMATION
